microRNA set: positive regulation of peroxisome proliferator activated receptor signaling pathway (GO:0035360)
Species: Mus musculus
Database: miEAA, GO Annotations indirect mature

microRNAs (56):
mmu-miR-100-5p, mmu-miR-105, mmu-miR-129-5p, mmu-miR-145b, mmu-miR-149-5p, mmu-miR-150-5p, mmu-miR-181a-5p, mmu-miR-1896, mmu-miR-1897-5p, mmu-miR-1983, mmu-miR-200b-3p, mmu-miR-27a-3p, mmu-miR-291a-3p, mmu-miR-291a-5p, mmu-miR-291b-5p, mmu-miR-294-3p, mmu-miR-295-3p, mmu-miR-302a-3p, mmu-miR-302b-3p, mmu-miR-302d-3p, mmu-miR-3059-5p, mmu-miR-3064-5p, mmu-miR-3085-3p, mmu-miR-3087-3p, mmu-miR-3098-5p,
mmu-miR-3110-5p, mmu-miR-324-3p, mmu-miR-329-3p, mmu-miR-33-5p, mmu-miR-3470b, mmu-miR-3473c, mmu-miR-3473d, mmu-miR-362-3p, mmu-miR-362-5p, mmu-miR-378b, mmu-miR-412-3p, mmu-miR-466d-5p, mmu-miR-466i-5p, mmu-miR-466k, mmu-miR-466l-5p, mmu-miR-466n-5p, mmu-miR-490-3p, mmu-miR-501-5p, mmu-miR-5125, mmu-miR-5127, mmu-miR-541-5p, mmu-miR-568, mmu-miR-669d-5p, mmu-miR-674-5p, mmu-miR-687,
mmu-miR-703, mmu-miR-760-3p, mmu-miR-883a-5p, mmu-miR-9-5p, mmu-miR-99a-5p, mmu-miR-99b-5p
